Organism: Homo sapiens
Source: Harmonizome dataset NURSA Protein Complexes
Set type: protein complex
Association: protein-protein complex associations by identification of protein in complex recovered using IP-MS
Measurement: protein complex by immuno-precipitation followed by mass spectrometry

Genes (38):
C4B CAND1 CENPH CENPI CUL4B DDX39A DNM2 DNM3 EEF1A2 EIF3B ENO1 GTF2I HIPK3 HNRNPK HSP90AB1 HSPA1B HSPA1L HSPA2 HSPA5 HSPA6 HSPA8 IQGAP1 KIF21A LGALS3 LMNA
MAPK7 NAP1L1 NIBAN2 NUCLEOLIN PARP1 PRPF19 TRIM21 TTC16 TTK TUBA1C TUBA3E TUBB2A UBA52

Set: BL1112 (CENPH)
